# host cell

Organism: Arabidopsis thaliana
Source: Gene Ontology annotations
Aspect: cellular component
Evidence codes: IEA electronic annotation

A cell within a host organism. Includes the host plasma membrane and any external encapsulating structures such as the host cell wall and cell envelope.

Genes annotated directly: located in, IEA (4):
- RH8 (RNAhelicase-like 8)
- PCAP1 (plasma-membrane associated cation-binding protein 1)
- IMPA-4 (importin alpha isoform 4)
- SGR4 (Vesicle transport v-SNARE family protein)

Identifier: GO:0043657
Parent terms: is a host cellular component
